proteasome binding
Nakaseomyces glabratus CBS 138, Gene Ontology annotations

Binding to a proteasome, a large multisubunit protein complex that catalyzes protein degradation.

Identifier: GO:0070628
Parent terms: is a protein-containing complex binding
Aspect: molecular function
Evidence codes: IEA electronic annotation

Genes annotated directly (2):
- CAGL0J06248g: enables, IEA
- CAGL0L08624g: enables, IEA
